EPSTEIN-BARR VIRUS COPY NUMBER IN LYMPHOBLASTOID CELL LINES
Homo sapiens, Enrichr library GWAS Catalog 2025

Set type: genes mapped to variants associated with a trait
Resource: https://www.ebi.ac.uk/gwas

Genes (43):
ARSI, CADM1, CAND1, CAVIN4, CEACAM5, CPQ, CSMD1, CTNNA3, DKK2, DLC1, FAM184A, FGD2, GALC, GLRX3, HAND2, HSDL2, KHDRBS2, LGSN, LRRC61, MACROD2, MTCH1, NIBAN1, NPY2R, NRG3, OR2C1,
PAPSS1, PARVA, PCDH15, PCDH18, PLPPR1, POU5F1, RBM46, SCRG1, SLC22A15, SLC35F3, SLC39A11, SLC6A5, SSTR2, SYF2, TMED3, TTN, WWOX, ZNF75A
